Organism: Rattus norvegicus
Source: Gene Ontology annotations
Aspect: cellular component
Evidence codes: IEA electronic annotation; ISO sequence orthology

Genes annotated directly (2):
- Il6st (interleukin 6 cytokine family signal transducer): part of, ISO
- Osmr (oncostatin M receptor): part of, IEA; ISO

GO term: type I oncostatin-M receptor complex
A heterodimeric receptor for the cytokine oncostatin-M (OSM). In humans the receptor complex is made up of the gene products gp130 and OSMR-beta.
Identifier: GO:0005900
Parent terms: is a plasma membrane signaling receptor complex
